Set: PMC7564532 F4
Species: Homo sapiens
Database: Enrichr library PFOCR Pathways 2023
Study: PMC7564532
Set type: genes read from a pathway figure of a published paper
Resource: https://pfocr.wikipathways.org/

Genes (10):
GNRHR, TAC3, CAMP, GAL, PRL, NPY, FSHR, AGRP, LHCGR, TAC1
